cimetidine
Homo sapiens, DSigDB

Evidence: text mining of abstracts

Genes named with it (26):
- APEX1 (apurinic/apyrimidinic endodeoxyribonuclease 1): PMID 23109358, 21207372, 20347033, 20347033, 21257718, 23645854
- CASP3 (caspase 3): PMID 23954358, 23198931, 24304882, 24076428, 22719785, 24491357
- CDT1 (chromatin licensing and DNA replication factor 1): PMID 22898316, 22898316, 21466809, 21816982, 19585475, 24485309
- CPM (carboxypeptidase M): PMID 21895702, 20630293, 22010416, 21276016, 24303737
- CST3 (cystatin C): PMID 22732526, 22525860, 23386904, 23726641, 24407422
- CYGB (cytoglobin): PMID 21770724, 22482514, 19500799, 22103858, 24756956, 20803752
- CYP2B6 (cytochrome P450 family 2 subfamily B member 6): PMID 21722088, 19500799, 22480862, 22103858, 19998329
- CYP2C8 (cytochrome P450 family 2 subfamily C member 8): PMID 23118558, 21127727, 22875511, 21722088, 22807255, 22374717
- FLT3LG (fms related receptor tyrosine kinase 3 ligand): PMID 22172094, 19416278, 23769150, 19438938, 21044827, 22726877
- HK1 (hexokinase 1): PMID 20032962, 22338083, 24486512, 25034211, 20977453, 20360303
- HLP (hyperkeratosis lenticularis perstans): PMID 21212239, 23898066, 23898066, 20716581, 22480862, 19998329
- HRH2 (histamine receptor H2): PMID 21481324, 24253609, 23983328, 23220070, 22037448, 22779803
- IL10 (interleukin 10): PMID 21481324, 24253609, 22946962, 21624364, 23298196
- IL4 (interleukin 4): PMID 19851801, 21624364, 21712067, 23298196, 23662613
- IL6 (interleukin 6): PMID 23624286, 20956498, 22521751, 24620385, 23212097
- LGMN (legumain): PMID 22232165, 22232165, 21956111, 21956111, 24407422
- MPO (myeloperoxidase): PMID 23500400, 24859158, 23769714, 24341217, 20586851
- NBEAL2 (neurobeachin like 2): PMID 22893324, 24932440, 23399357, 22495144, 20698460, 21051428
- PLXNA2 (plexin A2): PMID 20032962, 22898316, 21077648, 21697722, 20962061, 24403515
- RYR1 (ryanodine receptor 1): PMID 22130848, 20356454, 23943880, 23943880, 23943880, 22020936
- SLC22A1 (solute carrier family 22 member 1): PMID 20047987, 20047987, 20032962, 20110413, 20956498, 20956498
- SLC22A2 (solute carrier family 22 member 2): PMID 23280813, 23774469, 20047987, 22525860, 20573085, 20814153
- SLC22A3 (solute carrier family 22 member 3): PMID 21419743, 21523352, 21697722, 21697722, 21697722, 24646860
- SLC25A20 (solute carrier family 25 member 20): PMID 20534833, 20356454, 23408969, 20849123, 20873227, 22020936
- SLC47A1 (solute carrier family 47 member 1): PMID 21923552, 23774469, 20047987, 20814153, 20814153, 22072731
- TNF (tumor necrosis factor): PMID 23427178, 21687998, 21687998, 21440568, 21327325, 24620385
